Disease: Idiopathic Hypoparathyroidism
Species: Homo sapiens
Database: DisGeNET, all sources
UMLS: C0342342
Class: Disease or Syndrome

Score 0.3 or more (1):
CASR

Score below 0.1, mostly text-mined (11):
PTH, AIRE, CDR1, HLA-A, HLA-B, HLA-DRB1, PTPN22, IGAN1, RBM45, PTRH1, LINC01193
